Granulocytic hyperplasia
Homo sapiens, Human Phenotype Ontology gene annotations

Identifier: HP:0012138
Parent terms: is a Abnormal number of granulocyte precursors

Genes with this phenotype in their diseases (6):
- ASXL1 (ASXL transcriptional regulator 1): Systemic mastocytosis with associated hematologic neoplasm (ORPHA:98849, occasional)
- CSF3R (colony stimulating factor 3 receptor): hereditary neutrophilia (OMIM:162830)
- IRF8 (interferon regulatory factor 8): immunodeficiency 32B (OMIM:226990, 1/1)
- KIT (KIT proto-oncogene, receptor tyrosine kinase): Systemic mastocytosis with associated hematologic neoplasm (ORPHA:98849, occasional)
- SRSF2 (serine and arginine rich splicing factor 2): Systemic mastocytosis with associated hematologic neoplasm (ORPHA:98849, occasional)
- TET2 (tet methylcytosine dioxygenase 2): Systemic mastocytosis with associated hematologic neoplasm (ORPHA:98849, occasional)
